Organism: Mus musculus
Source: Mouse Genome Informatics, Mammalian Phenotype annotations of single-gene genotypes

Genes whose perturbation gives this phenotype (1):
- Myoz1 (myozenin 1): Myoz1<tm1a(EUCOMM)Hmgu>/Myoz1<tm1a(EUCOMM)Hmgu>

Phenotype: increased cervical vertebrae number
increased number of the seven bony segments of the spine located anterior to the thoracic vertebrae and caudal to the skull
Identifier: MP:0010100
Parent terms: is a increased presacral vertebrae number; is a abnormal cervical vertebrae morphology
